Gene set: ETV5::HOXA2
Species: Homo sapiens
Database: Harmonizome dataset JASPAR Predicted Human Transcription Factor Targets 2025
Link: https://jaspar.elixir.no/matrix/MA1948.2
Set type: transcription factor
Association: target gene-transcription factor associations predicted using known transcription factor binding site motifs
Measurement: association by computational motif search

Genes (1120):
H4C15, H3C7, KLF18, RGPD3, AKAP17A, KRTAP5-11, KRTAP20-2, H2BC4, NCK2, H2AC4, OR51V1, MOGAT2, NME9, CT45A10, RTP3, PPAN-P2RY11, GEMIN4, CT45A8, PRR20E, DYNLRB2, DNAAF3, HOMER2, ATG12, FMO4, USP17L10,
STK4, OR4A16, LRRC66, MARVELD2, NUDT21, SMC3, ALG10B, MS4A3, PCDHA4, MRPL13, OR4F15, AP3S1, GPSM2, OGFOD1, SRBD1, PIWIL2, OR9Q2, UGT2B28, IL36RN, ZNF22, DMTF1, GCSAML, B9D1, TMEM178A, ZDHHC2,
DCTN3, SLC25A34, DCAF8L2, SOCS4, MED27, GARIN4, DDI2, GARIN1B, LCLAT1, EYA4, C4BPA, ARPC4-TTLL3, GSTM5, OR4F17, TAS2R16, PLPPR2, SLF1, VTA1, CHGA, CCDC110, EXD2, PGGT1B, SPINK5, ADCYAP1, OR52B4,
CRLF2, CHCHD5, COQ8A, FAM43A, CCM2, ZCRB1, RAMAC, STEAP2, TTR, OR2A25, OR2M7, CHAD, TAS2R8, TDO2, COL4A2, OMA1, HTR3E, MYH2, ACSS3, ASB15, CYLD, WDR76, MFAP1, RNASE6, ISY1-RAB43,
MCTS2, BUB1B-PAK6, METTL14, ZNF175, ADAT2, ZNF227, TSKU, SLC38A1, BRIX1, SNRNP27, AKR1C1, TAX1BP1, MORF4L2, PCDHB11, MTTP, NXT2, DEFB105B, WDR12, OR10H3, NDUFA2, ZNF483, OR13C9, CABYR, NUDCD2, DDX53,
MSR1, OR4D6, GNA12, SYNGAP1, IFNA13, YY2, GNAL, OR8B3, ASPSCR1, ACSL4, OR8U3, PPY, DCTN6, ZNF229, SOAT2, DGUOK, MICAL1, STK17A, ACOT7, H2AB2, IRAK4, PUS7L, CEP15, PCDHA3, OR5T3,
PDHX, DYNC2H1, NLRP7, SCGB1C2, RFPL4B, MAB21L2, GABRA5, CCL20, HLA-DQB2, BRIP1, LIF, CD163L1, OR2T4, TNRC6B, KLRB1, NEO1, CNOT1, CLTB, TAS2R43, NOL11, OR2L3, PDE8B, ZIM3, UNC45B, GKN1,
ZMYM4, CXCR2, FN1, GFRA1, KRTAP21-1, KLC3, NAT10, NT5DC1, ARTN, SF3B4, FBXL5, ST3GAL6, MRPS34, BLM, RAB33B, GJE1, WNT3, WNT9B, OR10AD1, MITF, OR2W3, KRTAP2-2, VAMP7, EYS, ZNF620,
ZNF619, CPA5, SIRPG, OLAH, KRTAP10-11, IL7, CHORDC1, RIPK2, HPCA, SPDYE8, OR2G6, MORN1, ITM2B, DUT, GFRAL, SMR3A, DCAF4L2, BCAT1, CT45A7, BOLA2B, OR2L5, CGB2, CRB1, DSCAM, XG,
ZMIZ2, SLC48A1, ARNT2, KIAA0825, RGS18, ARMCX3, IL20RB, CACNG1, DPH6, ZNF317, ANKDD1B, GTSF1, PCDHA8, MACROH2A1, SASH3, TCEAL8, DEUP1, RFTN2, OR13G1, HJV, GLIPR1L1, PCDHB16, OR2B6, SNX7, VMA22,
PRKAB1, PTPRK, GABRA1, CR2, CENPK, PPWD1, YEATS4, NMBR, VSIG4, FOXRED1, STAM2, SRPRA, REPIN1, GPC2, PLA2G4A, OR4A5, UBQLNL, SOX4, OSGEPL1, FAT4, SLC10A2, RNF133, SNX14, SLC25A35, OR51I2,
AGAP9, NHP2, HNMT, MAGEC1, KRTAP5-7, ZNF770, OR1J1, PFDN6, HLF, RBL1, CLEC3A, OR4P4, NUBP2, OR10G8, DEFB119, VIPAS39, GULP1, OR10J5, NAGLU, SOWAHC, SEPTIN10, RBM33-DT, FNDC9, PIK3C3, FAM81B,
NOL6, OR10G4, ALX1, GLMN, ARHGEF9, FRG2C, KRTAP5-10, ZNF747, DLEC1, CFH, GABARAPL1, SPATA13, ABCC1, SELENOF, KRTAP13-3, ATF6, KCNMB3, SMIM26, GPRC5D, RLBP1, UBALD2, THAP5, PNPLA8, DPP10, ABCB1,
OR10S1, HAO1, MUC15, CAMK2A, HHIPL2, MBD4, CRYBB3, OR4S2, RNF123, SF3B3, ZMAT4, KRT36, PGAP1, SLC71A1, ZNF358, OLIG2, WDR82, KRTAP20-1, ZC3H4, TRMT10A, PMPCA, ENTR1, AMY1A, CDH15, POLR1E,
RPS6, GNG11, CNGA2, SUPT6H, METAP1, ZNG1C, PCDHGC4, SULT1C4, HTR3D, GALNT3, GATA6, FUZ, MED25, CYP2C19, TXN2, PLAAT2, METTL17, GPR146, KRT39, CENPVL1, PEX26, TNFRSF10C, IFI27, FAM110A, CD33,
MS4A4E, KDM3B, ADPRS, EYA3, SUPT16H, BTG4, ODF4, EPN1, STX4, FAM47B, FPGT-TNNI3K, TRIP4, SIRPB1, H2AB1, PRB4, TRAPPC3L, TARBP2, YTHDC2, ATP6V1G2, UGGT1, SCN1A, ATP2A2, CPAP, ITPRIP, NDFIP1,
PMEPA1, MAEA, APOOL, BTBD8, ARSH, TNFAIP6, MCM8, MMP25, LY6K, LAMP5, ANO5, H2BC12, CD200R1, F2RL2, FMNL3, PBLD, PEX3, SYF2, FOXR1, SRPRB, IQSEC1, ADORA1, PTP4A1, TCN1, GOSR1,
ALKBH5, CDKN1B, ZNF407, CNOT10, EIF6, BRCC3, HMMR, ZKSCAN5, PSKH2, SMR3B, LELP1, CTXN3, TRIM49D2, OR8D4, MINDY4, ZNF79, LTB4R2, KRTAP22-2, SEMA3E, CFAP97D1, PPP1R36, MTBP, CFAP161, HAPSTR1, SPATA6,
CPB1, HSD17B6, SRGN, ACO1, ICAM1, WBP2, OR2L2, SIDT1, RCL1, TAS2R31, CASP14, CCR5AS, AGPAT4, CFHR5, ITPKB, AHR, FGF12, MROH8, OR10W1, EMX1, TACR3, STBD1, MTF2, OR5W2, UXT,
CMC4, YWHAQ, CXCL10, ELOA, PSMC2, GALNTL6, TCF23, MBD3L2B, SLC37A1, ZNF324B, RAB41, OR6C75, SNX15, USP46, LIMCH1, MAB21L3, SLC39A13-AS1, CBLN2, CCDC150, ATXN1L, AK4, HTN3, SLC6A1, TRAPPC2L, ZFP42,
DPP6, MKRN2OS, ZNF287, ODAD3, ACBD5, OR11H7, DDX18, EMC7, PGBD4, SLC49A4, KCNA10, KLHDC10, FAM20B, GSTA5, MYL6, EPYC, CYP2U1, OR52I1, DCLRE1B, CDH13, NUDT12, TMEM43, PPIAP39, MYRFL, MRPL54,
CYP7B1, YJEFN3, HSD17B7, FAM25G, ASXL1, SUGCT, SPMIP8, RORA, DEFB113, ZNF771, RAB9B, SUGT1, SLC25A15, OPN3, NDFIP2, ANKRD37, MRPL33, H1-4, ATXN7L3B, TXK, S100A13, CST11, SULF1, LOC101928965, GABRP,
SLC22A1, IVL, CCL3, OR8K1, DEPDC5, TIPRL, PRAMEF10, MMP19, CNOT6, KCNK18, SHOC2, RCOR3, SLC25A2, IFNA10, CNTLN, ING4, NIPAL1, NEUROD4, RINL, PCDHA10, ARMC3, THSD4, EREG, THADA, BTBD16,
PPP2R3C, CCDC152, RAB43, RXFP1, OR9K2, POP5, ERLEC1, ZNF484, ACTBL2, SCYGR4, CYLC2, SLC10A5, ADAD1, SLC25A21, NEU3, IL37, ZP2, CCN6, FEZF2, RAB11FIP5, DDX60L, SERPINC1, KRTAP2-3, TLR2, DNAJC18,
CLTC, FANCE, CLN5, TDRKH, EPX, NPS, GSTT2B, LHX8, BARD1, OR7G1, RESF1, CLEC18A, CLEC18C, RNF138, NKAP, ATP5MC2, CEP70, TUT1, KRT222, CTU1, NPY2R, GALNT15, TMEM74B, OR4F3, UMAD1,
CEACAM1, PPP1R35, MYOZ1, ENPP6, TM7SF3, FOLR3, TBC1D12, FGF13, NELL2, SELPLG, MYH15, RPL39L, ZNF285, IFNA6, SLC25A41, ROPN1L, PCNP, SLC35A1, CST9L, IFIT1B, CST9, ACCSL, RPN2, BPNT1, IKBKB,
GLYAT, MAPK7, PRPF38B, OR7D2, DNAH14, FILIP1, TMEM8B, HINT2, RAD18, IZUMO3, FAM156B, TNNT2, DNAJC13, RAB14, CCNB3, MRPL40, PLG, MICU2, NIM1K, ADPRH, SLC35G2, WDR24, THAP10, SLC34A2, POLG2,
RNF185, CRIPT, DCHS2, RPL27A, TRIM66, USP53, HLA-DRB5, NBPF12, VSIG1, COMT, TLR8, TRIM24, SERTM2, PHLDA2, USP13, TAS2R30, PPIAL4A, FLII, ZBED11, OR13C2, NAA60, CPLANE2, CCDC190, CYBRD1, MTMR9,
TIRAP, CASP8, POU2AF2, KRT85, MAPKAPK2, MARK1, NKX2-2, OR5AU1, MARCHF4, OR5B21, FAM153A, EDA, SESN3, FBXO16, TRIM6-TRIM34, GLCE, TAS2R39, EPCIP, BLVRA, COQ8B, LARP7, HIPK1, TVP23B, GAL3ST3, TAF11L14,
PSMF1, MYL4, AOC1, NCR3LG1, OR2J2, PCDHB15, NPEPPS, STIL, AUP1, HTRA2, ADSL, MS4A5, FYRD1, DHX37, AP2A2, HRNR, LRRCC1, KIF7, FBXO9, SUN3, LCE2C, PATJ, OXLD1, CCDC137, NAA40,
TADA3, OR5AP2, PLGLB2, MAT2B, PTPRQ, SLC18A1, RABL2A, ALDH9A1, IFNA1, ZEB1, DDX56, KIF21A, MYOM2, KERA, CDH6, TAS2R7, SLC16A1, OR6M1, VAPA, SLCO6A1, SEPTIN2, DNAJC28, PARP11, OR1S1, TAS1R2,
MAP4K5, OR10G6, HSF5, EXO1, OR14J1, PPIAL4E, FMO3, ZNF782, TNNI3, EIPR1, OR8A1, TRIM64, SHH, DPYS, MRGPRX3, CHRNB3, PRR15L, NUSAP1, GABRR3, PARG, SLC35G5, SPINT1, TCEANC, BMX, LGALS12,
OR9I1, TMEM232, TUBAL3, OR1D2, PPP1R1C, TAS2R38, DDX50, PCDHA9, OR52K2, PELI1, RNF2, KRTCAP2, TRIM46, CLEC1B, TLR1, TLR6, CCT6B, SLC7A9, CUBN, ERCC8, LAMTOR1, TOMT, CGB5, GSTM1, HINT3,
RNF141, RAB28, CPE, SNIP1, ZNF451, BBOX1, CHMP4B, COMMD3-BMI1, RHCE, LOC105378220, HDAC2, RSL24D1, CLEC12A, GIMAP2, AZIN2, UBL7, THRSP, GJB4, AWAT1, MAPK1IP1L, CCDC186, GPR63, CD84, MARVELD1, ADGRE1,
DEF6, GDF9, SLC1A4, GABRA4, SDCBP, HEY1, HYLS1, ERBB2, VPS25, DSPP, CCDC91, PPIL2, OR10A7, KRTAP4-5, GAP43, ST3GAL5, COX7C, ETNK1, DRAM2, IRF4, CHRM5, SUPT7L, PCDHB14, USP21, TMEM186,
MAST2, KHNYN, FURIN, CAPNS2, NEXN, PHF3, ZFYVE27, HOXC5, EXOC1, UBP1, PPP1R37, RPL22L1, HSPA2, NT5C1B-RDH14, ZNF213, PLEKHA6, KLRF2, MAP2K7, SMOC1, TRIM22, STAG3, CLHC1, SNRPA1, ZNF235, DES,
TBC1D15, CARNMT1, ANKH, OGG1, OR8B12, PWP1, GLYATL3, HOOK3, RNASET2, MALSU1, ZNHIT1, CLDN20, MKRN3, CXXC5, OPRPN, CSF3, GET1, PCDHB6, PROCA1, TRPS1, P2RY13, STYK1, SNF8, BICDL1, OR1L3,
OR5K3, PLEKHG1, OR8H3, SLC25A16, GJA5, TRIM26, POLR3D, TMPRSS11B, RIOK3, ADD3, EPS8, SRFBP1, OR1L1, GOLGA2, S100A4, S100A3, ZNF513, ZNF836, ZNF593OS, OR2AK2, SLC7A6OS, PRMT7, RBBP5, OSBP, ZNF354C,
MZF1, SLC5A4, EFR3B, PLCB1, PJA1, YAP1, TRPC6, CAPN11, KDM2B, REP15, SNX5, FANCL, HCCS, SERPINI2, GPATCH2L, SLC22A6, ITPRID1, BLTP1, TRAM1L1, THEMIS, AGXT2, APOC1, CLMN, BAZ1B, ERVK3-1,
ETV4, ARMCX5, PNISR, CLEC4A, PCDHA7, GIT2, CCL16, RLIM, PARP6, RPRD1A, PLPPR3, UTP3, COG7, HEPH, USPL1, LRRC37A3, TNS3, MIDEAS, CHST7, GJC3, RAD52, ERC1, ZMYM6, NKX2-3, ZDHHC13,
MAVS, HEXA, AHSA1, OSBPL1A, NUDT17, DHX40, PMAIP1, SAMSN1, IL5RA, RABGEF1, CYP4V2, TOM1, RALA, TPBG, SH3BP5, SNX16, LIN7C, MYC, PROM2, OR9G9, HDGFL1, NOD1, PCDHGA7, RGPD1, SRP9,
APPBP2, TMEM252, MYH11, ABCC11, CEP152, APELA, FABP9, EFCAB5, ZSCAN20, ZNF37A, MRPL1, GBE1, H2BC3, FOXO1, HIKESHI, ACR, PLEKHG7, OR1A1, ZNF593, ZP4, SHKBP1, CAMSAP2, PSD2, SPINT4, NR1D1,
CLRN3, ADGRD1, RNF128, SERPINA2, BDH2, GNAT2, PRPF4, CDC26, FUBP3, KCTD4, HOMER3, PCDHB12, HOXD12, DPM1, MOCS3, ZRANB2, SURF1, SURF2, TFPI, NDUFB4, POLR3F, RALGPS2, SNW1, MYH4, PARP4,
SHISAL2A, SUPT4H1, EEF2KMT, TMEM202, CSNK1A1, OR52I2, EFCAB6, LRRC69, PVALEF, CFHR1, DCAF17, GPR179, KRTAP3-3, SEMA6D, EPCAM, NSG1, CPO, IP6K1, CKLF, TK2, TUBB2B, MAGEB6, CHST10, DECR2, ARL10,
CFAP43, TMEM140, PARP1, NUDT2, SKAP1, FERD3L, CACNA1E, NUBPL, SUV39H1, CEBPZOS, MYBPC1, PRDX2, ARIH2, SMIM44, PCDHGB4, FABP2, MYH8, LCOR, MAF, PAFAH1B2
